Organism: Homo sapiens
Source: RegNetwork

Targets (3):
NCOA3, BCAS2, NCOA2

Regulator: ESRRB (estrogen related receptor beta)
